Set: TG(22:1(13Z)/18:1(11Z)/24:1(15Z))
Species: Homo sapiens
Database: Harmonizome dataset HMDB Metabolites of Enzymes
Link: http://www.hmdb.ca/metabolites/HMDB51562
Set type: metabolite
Association: protein-metabolite associations by manual literature curation
Measurement: association by literature curation

Genes (34):
- PNPLA4 (patatin like domain 4, phospholipase and triacylglycerol lipase)
- PNPLA3 (patatin like domain 3, 1-acylglycerol-3-phosphate O-acyltransferase)
- LPL (lipoprotein lipase)
- MOGAT1 (monoacylglycerol O-acyltransferase 1)
- APOA5 (apolipoprotein A5)
- CEL (carboxyl ester lipase)
- CD36 (CD36 molecule (CD36 blood group))
- MGLL (monoglyceride lipase)
- LIPA (lipase A, lysosomal acid type)
- CPT1B (carnitine palmitoyltransferase 1B)
- PNLIPRP1 (pancreatic lipase related protein 1)
- LIPF (lipase F, gastric type)
- MTTP (microsomal triglyceride transfer protein)
- MOGAT2 (monoacylglycerol O-acyltransferase 2)
- MOGAT3 (monoacylglycerol O-acyltransferase 3)
- CES1 (carboxylesterase 1)
- CPT2 (carnitine palmitoyltransferase 2)
- LIPE (lipase E, hormone sensitive type)
- DGAT1 (diacylglycerol O-acyltransferase 1)
- DGAT2 (diacylglycerol O-acyltransferase 2)
- P4HB (prolyl 4-hydroxylase subunit beta)
- APOB (apolipoprotein B)
- CPT1A (carnitine palmitoyltransferase 1A)
- APOC3 (apolipoprotein C3)
- APOA4 (apolipoprotein A4)
- PNLIPRP2 (pancreatic lipase related protein 2 (gene/pseudogene))
- LIPC (lipase C, hepatic type)
- PLB1 (phospholipase B1)
- APOA1 (apolipoprotein A1)
- PNLIP (pancreatic lipase)
- LIPG (lipase G, endothelial type)
- CETP (cholesteryl ester transfer protein)
- SLC27A1 (solute carrier family 27 member 1)
- APOE (apolipoprotein E)
